# familial congenital mirror movements

Organism: Homo sapiens
Source: GenCC gene-disease validity submissions

Genes (4):
- DCC (DCC netrin 1 receptor): supportive (autosomal dominant, Orphanet) PMID:20431009
- DNAL4 (dynein axonemal light chain 4): supportive (autosomal dominant, Orphanet) PMID:25098561
- NTN1 (netrin 1): supportive (autosomal dominant, Orphanet) PMID:28945198
- RAD51 (RAD51 recombinase): supportive (autosomal dominant, Orphanet) PMID:22305526

Identifier: MONDO:0016558
